detection of mechanical stimulus involved in sensory perception of touch
Macaca mulatta, Gene Ontology annotations

The series of events involved in the perception of touch in which a mechanical stimulus is received and converted into a molecular signal.

Identifier: GO:0050976
Synonyms: perception of touch, detection of mechanical stimulus; perception of touch, sensory detection of mechanical stimulus; perception of touch, sensory transduction of mechanical stimulus; sensory detection of mechanical stimulus during perception of touch; sensory transduction of mechanical stimulus during perception of touch; tactition, sensory detection of mechanical stimulus
Parent terms: is a detection of mechanical stimulus involved in sensory perception; part of sensory perception of touch
Aspect: biological process
Evidence codes: IEA electronic annotation

Genes annotated directly (2):
- TMEM87A (transmembrane protein 87A): involved in, IEA
- KCNA1 (potassium voltage-gated channel subfamily A member 1): involved in, IEA
